Organism: Xenopus tropicalis
Source: Alliance of Genome Resources disease annotations
Evidence codes: IEA electronic annotation

Associated genes (3):
- alpi.2 (alkaline phosphatase, intestinal, gene 2): implicated via orthology, IEA based on PHO8 (Sce)
- alpi (alkaline phosphatase, intestinal, gene 1): implicated via orthology, IEA based on PHO8 (Sce)
- alpl (alkaline phosphatase, liver/bone/kidney): implicated via orthology, IEA based on PHO8 (Sce)

Disease: osteomalacia
A bone remodeling disease that has material basis in a vitamin D deficiency which results in softening located in bone.
Identifier: DOID:10573
Synonyms: adult rickets
Parent terms: is a bone remodeling disease; is a rickets
